Gene set: PC(18:2(9Z,12Z)/20:3(5Z,8Z,11Z))
Species: Homo sapiens
Database: Harmonizome dataset HMDB Metabolites of Enzymes
Link: http://www.hmdb.ca/metabolites/HMDB08139
Set type: metabolite
Association: protein-metabolite associations by manual literature curation
Measurement: association by literature curation

Genes (77):
ABCB4 APOA5 ARFGAP1 ATP10A ATP10B ATP10D ATP11A ATP11B ATP11C ATP8A1 ATP8A2 ATP8B1 ATP8B2 ATP8B3 ATP8B4 ATP9A BDH1 CEPT1 CHKA CHPT1 CLC LCAT LPCAT1 LPCAT2 LPCAT3
LRAT LYPLA1 LYPLA2 MOGAT2 PCTP PCYT1A PCYT1B PEBP1 PEBP4 PEMT PITPNA PITPNB PITPNM1 PITPNM2 PITPNM3 PLA2G10 PLA2G12A PLA2G12B PLA2G15 PLA2G1B PLA2G2A PLA2G2C PLA2G2D PLA2G2E PLA2G2F
PLA2G3 PLA2G4A PLA2G4B PLA2G4C PLA2G4D PLA2G4E PLA2G4F PLA2G5 PLA2G6 PLB1 PLCD3 PLD1 PLD2 PLD3 PLD4 PLD6 PLSCR1 PLSCR2 PLSCR3 PLSCR4 PLSCR5 PLTP PNPLA6 PTDSS1 SCGB1A1
SGMS1 SGMS2
